Organism: Homo sapiens
Source: miEAA, miRTarBase mature

microRNAs (54):
hsa-let-7b-5p, hsa-miR-103a-3p, hsa-miR-105-5p, hsa-miR-149-5p, hsa-miR-150-5p, hsa-miR-15a-5p, hsa-miR-15b-5p, hsa-miR-16-5p, hsa-miR-186-3p, hsa-miR-195-5p, hsa-miR-2116-3p, hsa-miR-222-3p, hsa-miR-302a-3p, hsa-miR-302b-3p, hsa-miR-302c-3p, hsa-miR-302d-3p, hsa-miR-302e, hsa-miR-3148, hsa-miR-33a-3p, hsa-miR-3671, hsa-miR-372-3p, hsa-miR-373-3p, hsa-miR-424-5p, hsa-miR-4438, hsa-miR-4668-3p,
hsa-miR-4668-5p, hsa-miR-4713-5p, hsa-miR-4731-5p, hsa-miR-497-5p, hsa-miR-5089-5p, hsa-miR-512-3p, hsa-miR-520a-3p, hsa-miR-520b-3p, hsa-miR-520c-3p, hsa-miR-520d-3p, hsa-miR-520e-3p, hsa-miR-520g-3p, hsa-miR-520h, hsa-miR-532-3p, hsa-miR-541-5p, hsa-miR-545-3p, hsa-miR-548c-3p, hsa-miR-548e-5p, hsa-miR-5584-5p, hsa-miR-5589-5p, hsa-miR-607, hsa-miR-6078, hsa-miR-619-5p, hsa-miR-627-5p, hsa-miR-6506-5p,
hsa-miR-6838-5p, hsa-miR-7151-3p, hsa-miR-7853-5p, hsa-miR-924

microRNA set: USP15
